# regulation of natural killer cell mediated immunity

Organism: Macaca mulatta
Source: Gene Ontology annotations
Aspect: biological process
Evidence codes: IEA electronic annotation

Any process that modulates the frequency, rate, or extent of natural killer cell mediated immunity.

Genes annotated directly (1):
- MAMU-E (major histocompatibility complex, class I, E): involved in, IEA

Further genes annotated to more specific terms (36):
- AP1G1 (adaptor related protein complex 1 subunit gamma 1)
- ARRB2 (arrestin beta 2)
- CADM1 (cell adhesion molecule 1)
- CD160 (CD160 molecule)
- CD226 (CD226 molecule)
- CLEC12B (C-type lectin domain family 12 member B)
- CLNK (cytokine dependent hematopoietic cell linker)
- CRTAM (cytotoxic and regulatory T cell molecule)
- F6S178
- GRB2 (growth factor receptor bound protein 2)
- HAVCR2 (hepatitis A virus cellular receptor 2)
- IL12A (interleukin 12A)
- IL12B (interleukin 12B)
- IL21 (interleukin 21)
- INPP5D (inositol polyphosphate-5-phosphatase D)
- KLRB1 (killer cell lectin like receptor B1)
- KLRC1 (killer cell lectin like receptor C1)
- KLRC2 (killer cell lectin like receptor C2)
- KLRD1 (killer cell lectin like receptor D1)
- KLRK1 (killer cell lectin like receptor K1)
- LEP (leptin)
- LILRB1 (leukocyte immunoglobulin like receptor B1)
- LOC714190 (poliovirus receptor homolog)
- MAMU-F (major histocompatibility complex, class I, F)
- NCR3 (natural cytotoxicity triggering receptor 3)
- NECTIN2 (nectin cell adhesion molecule 2)
- NECTIN4 (nectin cell adhesion molecule 4)
- PIK3C3 (phosphatidylinositol 3-kinase catalytic subunit type 3)
- PIK3R6 (phosphoinositide-3-kinase regulatory subunit 6)
- PVR (PVR cell adhesion molecule)
- RASGRP1 (RAS guanyl releasing protein 1)
- RASGRP4 (RAS guanyl releasing protein 4)
- SERPINB9 (serpin family B member 9)
- SLAMF6 (SLAM family member 6)
- TGFB1 (transforming growth factor beta 1)
- TIGIT (T cell immunoreceptor with Ig and ITIM domains)

Identifier: GO:0002715
Synonyms: regulation of NK cell mediated immunity
Parent terms: is a regulation of lymphocyte mediated immunity; is a regulation of innate immune response
Regulates: regulates natural killer cell mediated immunity
Child terms with annotated genes: negative regulation of natural killer cell mediated immunity (17); positive regulation of natural killer cell mediated immunity (24); regulation of natural killer cell cytokine production (5); regulation of natural killer cell mediated immune response to tumor cell (10); regulation of natural killer cell mediated cytotoxicity (35)
